# CDK11A (cyclin dependent kinase 11A)

Organism: Homo sapiens
Source: KEA3, prePPI library
Content: binding partners predicted by PrePPI

Interacting proteins (493):
A2M, AAK1, ABI1, ABL1, ABL2, ABTB2, ACVR1B, ACVR1C, ADRB2, AKAP17A, AKT1, AKT2, AKT3, AMHR2, ANAPC2, ANAPC4, ANKFY1, ANKRD37, AP3B1, AP4M1, APP, ARIH2, ARK2N, ASB6, ASZ1,
ATM, AURKA, AURKB, AURKC, AXIN1, B4GALT1, BAP1, BARD1, BCAR1, BMPR2, BRAF, BTK, BUB1B, C12orf43, CAMK1D, CAMK2D, CAMKK1, CAMKK2, CASP1, CASP3, CASP8, CCAR1, CCNA1, CCNA2, CCNB1,
CCNB2, CCNC, CCND1, CCND3, CCNE1, CCNF, CCNG1, CCNG2, CCNK, CCNL1, CCNL2, CCNT1, CCNY, CD2BP2, CDC20, CDC37, CDC42BPA, CDC42BPB, CDC42BPG, CDC5L, CDK1, CDK11B, CDK13, CDK16, CDK19,
CDK2, CDK3, CDK5, CDK5R1, CDK7, CDK8, CDK9, CDKL1, CDKL3, CDKN2A, CDKN2C, CELF1, CELF3, CELF4, CELF6, CHEK1, CIT, CLASRP, CLK3, CLTC, CNPPD1, CPSF6, CPSF7, CRNN, CSNK1A1,
CSNK1A1L, CSNK1D, CSNK1E, CSNK1G1, CSNK1G2, CSNK2A1, CSNK2A2, CSNK2A3, CSNK2B, CTNNB1, CTR9, CUL1, CUL3, CUL4A, CUL5, CWC22, DAB2, DAPK3, DCLK1, DDB2, DDR2, DDX3X, DDX5, DGKZ, DHX15,
DHX9, DMPK, DNAJC2, DPF2, DYNC1H1, DYRK1A, DYRK1B, DYRK2, DYRK3, EFTUD2, EGFR, EIF3F, ELAVL1, EP300, EPHB2, ERBB3, ERN1, ERN2, ESR1, EXOSC10, EZR, FEM1A, FEM1C, FGFR1, FGFR2,
FKBP5, FYN, GADD45A, GAK, GNAI2, GNB1, GRB2, GRK2, GRK4, GRK5, GRK6, GSK3B, HECTD1, HIRA, HNRNPA0, HNRNPA1, HNRNPA2B1, HNRNPA3, HNRNPC, HNRNPD, HNRNPF, HNRNPH1, HNRNPL, HNRNPM, HNRNPR,
HNRNPU, HSP90AA1, HSP90AB1, HSPA2, HSPA4, HSPA8, IGF2BP1, IKBKB, ILF3, ILK, INSR, IRAK1, ITCH, ITK, JAK1, JMJD6, JUN, KAT2B, KAT7, KATNB1, KPNA2, KPNB1, KSR1, KSR2, LATS1,
LATS2, LEO1, LIMK1, LIMK2, MAP2K1, MAP2K3, MAP2K5, MAP2K6, MAP2K7, MAP3K1, MAP3K11, MAP3K12, MAP3K13, MAP3K14, MAP3K2, MAP3K3, MAP3K4, MAP3K5, MAP3K6, MAP3K7, MAP3K8, MAP4K1, MAP4K2, MAP4K3, MAP4K4,
MAP4K5, MAPK1, MAPK10, MAPK3, MAPK6, MAPK8, MAPK9, MAPKAPK2, MAPKAPK5, MARK2, MARK3, MARK4, MAST1, MAST2, MAST3, MASTL, MATK, MBNL1, MED4, MELK, MIB2, MINK1, MKNK1, MKNK2, MSN,
MTOR, MYOD1, NCBP1, NCK1, NCK2, NEDD1, NEK1, NEK3, NEK4, NEK6, NEK8, NEK9, NFKBID, NFKBIZ, NOLC1, NONO, NOP58, NOTCH1, NOTCH2, NPM1, NRBP2, NTRK3, NUDT21, NUP43, OXSR1,
PABPC1, PAK1, PAK2, PAK4, PAK5, PAK6, PAN2, PARP1, PBK, PCNT, PDGFRB, PDPK1, PELP1, PHIP, PHKG1, PHKG2, PIK3R4, PIM1, PIM3, PIN1, PKMYT1, PKN1, PLK1, PLK3, PLK4,
POLR2A, PPP1R12A, PPP1R16A, PPP2CA, PPWD1, PRKAA1, PRKAB1, PRKACA, PRKACB, PRKACG, PRKAR2A, PRKAR2B, PRKCA, PRKCB, PRKCD, PRKCE, PRKCG, PRKCH, PRKCI, PRKCQ, PRKCZ, PRKD1, PRKD2, PRKG2, PRP4K,
PRPF19, PRPF4, PRPF40A, PRPF8, PSMD1, PSMD4, PTBP1, PTBP2, PTCD2, PTK2, PTK2B, PTPN11, PUF60, PWP2, RAD21, RAD23B, RAD50, RAF1, RASA1, RBBP7, RBM10, RBM15B, RBM22, RBM25, RBM27,
RBM39, RBM4, RBM5, RBMX, RBMY1E, RBMY1F, RCC1, RET, RNF4, RNPS1, ROCK1, ROCK2, ROR1, RPS6KA1, RPS6KA3, RPS6KB1, RPS6KB2, RPS6KC1, SAP30BP, SART1, SART3, SCYL1, SCYL2, SEPTIN7, SF3A1,
SF3B1, SF3B2, SF3B3, SF3B4, SFN, SFPQ, SHC1, SIK1, SIK3, SKIC2, SLK, SMAD3, SMARCA4, SMC1A, SMC3, SNRK, SNRNP200, SNRNP35, SNRNP40, SNRNP70, SNRPA1, SNRPB2, SNRPD2, SNW1, SOX2,
SPRR3, SPTAN1, SRC, SREK1, SRPK1, SRPK2, SRRM1, SRRM2, SRSF1, SRSF10, SRSF11, SRSF12, SRSF4, SRSF5, SRSF6, SRSF7, SRSF9, STAT1, STAT3, STAT5A, STK11, STK17A, STK17B, STK24, STK25,
STK26, STK3, STK31, STK32A, STK32B, STK32C, STK36, STK38, STK38L, STK4, STRADA, STRAP, SUMO1, SUPT16H, SUPT5H, SYNCRIP, TAF5, TAOK1, TAOK2, TAOK3, TARDBP, TBCK, TEC, TESK1, TESK2,
TGFBR1, TGFBR2, THOC1, THOC3, TLK2, TNIK, TNK1, TNKS, TNKS2, TP53, TPR, TRIB3, TRIM28, TSC2, TSSK3, TTK, U2AF1, U2AF2, UBE2I, ULK1, ULK2, ULK3, UPF1, VCP, WDR47,
WDR48, WDR83, WEE1, WEE2, YBX1, YWHAB, YWHAE, YWHAH, YWHAQ, YWHAZ, ZFP14, ZFP36, ZG16B, ZNF267, ZNF33A, ZNF460, ZNF510, ZNF875
